Organism: Homo sapiens
Source: Harmonizome dataset DisGeNET Gene-Disease Associations
Set type: disease
Association: gene-disease associations curated from genetic association studies
Measurement: genetic association by data aggregation from genome-wide association and other genetic association studies

Genes (55):
FOLH1, CXCR2, ROBO1, VCAN, PTP4A3, SMR3B, STUB1, CXCL1, S100A4, EPHA2, ICAM1, FILIP1L, CASR, CEACAM7, PIK3CA, KRAS, COX8A, CTHRC1, CEACAM5, SIX1, TRIM13, NR1I3, BSG, FLT1, SETD2,
CXADR, HIF1A, COX5A, MUC16, MSLN, TGFB1, SLIT2, PSG2, TWIST1, CPOX, TKT, BRAF, ACTN4, SPG7, ARR3, KLF12, CXCL8, MUC1, PRKAR1A, TIMP1, CEACAM3, GPC3, GLI1, CEACAM6, ERBB2,
CD80, CCN1, VEGFA, RUNX3, SMUG1

Gene list: Secondary Malignant Neoplasm Of Peritoneum
Link: https://www.disgenet.org/browser/0/1/0/C0346989
